Organism: Homo sapiens
Source: Enrichr library Rare Diseases AutoRIF ARCHS4 Predictions
Set type: genes associated with a disease
Resource: https://amp.pharm.mssm.edu/geneshot/

Genes (200):
ABRA, AC013461.1, ACHE, ACTA1, ACTN2, ACTN3, ADPRHL1, ADSS1, AGL, ALPK3, AMPD1, ANKRD2, ANKRD23, APOBEC2, ART1, ART3, ASB10, ASB11, ASB15, ASB2, ASB5, ATP1B4, ATP2A1, BIN1, C10orf71,
CA3, CACNA1S, CACNB1, CACNG1, CALML6, CAND2, CAP2, CASQ1, CASQ2, CAV3, CAVIN4, CFL2, CH17-472G23.4, CHRND, CHRNG, CKM, CKMT2, CLCN1, CLIC5, CMYA5, COQ8A, CORO6, COX6A2, CSRP3, CYB5R1,
DCAF6, DES, DHRS7C, DUSP13B, DUSP29, ENO3, FBP2, FBXO40, FHL1, FHL3, FITM1, FXYD1, FYCO1, GAMT, GYS1, HJV, HRC, HSPB2, HSPB2-C11orf52, HSPB6, HSPB8, ITGB1BP2, JPH1, JPH2, KBTBD12,
KCNJ12, KIF1C, KLHL31, KLHL38, KLHL40, KLHL41, LDB3, LMCD1, LMOD2, LRRC14B, LRRC2, LRRC20, LRRC39, MAMSTR, MB, MSS51, MUSTN1, MYADML2, MYBPC1, MYBPC2, MYF6, MYH1, MYH2, MYH3, MYH7,
MYH8, MYL1, MYL11, MYL3, MYLK2, MYO18A, MYO18B, MYOG, MYOM1, MYOM2, MYOM3, MYOT, MYOZ1, MYOZ3, MYPN, NEB, NRAP, NT5C1A, OBSCN, OPTN, PACSIN3, PDE4DIP, PDLIM3, PEBP4, PERM1,
PFKFB1, PFKM, PGAM2, PGM1, PHKA1, PLPP7, POPDC3, PPDPFL, PPP1R3A, PPP1R3C, PRKACA, PRKAG3, PROB1, PRR32, PTP4A3, PYGM, RAPSN, RBM24, RP11-451G4.2, RP11-766F14.2, RPL3L, RPL7P3, RTN2, RYR1, SCN4A,
SEMA6C, SGCA, SGCG, SH3BGR, SHISA4, SLC25A4, SLN, SMCO1, SMPX, SMTNL1, SMTNL2, SMYD1, SNTA1, SPEG, SRL, SRPK3, STAC3, STBD1, STYXL2, SVIL, SYNM, SYNPO, SYNPO2L, SYPL2, TACC2,
TBX15, TCAP, TCEA3, TMEM38A, TMEM52, TMOD4, TNNC1, TNNC2, TNNI1, TNNI2, TNNT1, TNNT3, TPM2, TRDN, TRIM54, TTN, TXLNB, UCP3, UNC45B, USP13, VGLL2, WI2-1896O14.1, XIRP2, YBX3, YIPF7

Set: Arthrogryposis distal type 2B
